GO term: lymph vessel morphogenesis
Species: Mus musculus
Database: Gene Ontology annotations
Description: The process in which the anatomical structures of lymph vessels are generated and organized. The lymph vessel is the vasculature carrying lymph.
Identifier: GO:0036303
Parent terms: is a anatomical structure morphogenesis; part of lymph vessel development
Child terms with annotated genes: lymphangiogenesis (16); lymphatic endothelial cell migration (1)
Aspect: biological process
Evidence codes: IBA biological aspect of ancestor; IEA electronic annotation; IMP mutant phenotype; ISO sequence orthology

Genes annotated directly (3):
- Pkd1 (polycystin 1, transient receptor potential channel interacting): acts upstream of or within, IMP PMID:24767999
- Svep1 (sushi, von Willebrand factor type A, EGF and pentraxin domain containing 1): acts upstream of or within, IMP PMID:28179430; IMP PMID:28179432; ISO (occurs in thoracic duct) PMID:28179430 | involved in, IBA; IEA
- Vegfa (vascular endothelial growth factor A): involved in, IMP PMID:18093989

Further genes annotated to more specific terms (15):
Acvr2b Acvrl1 Bmpr2 Ccbe1 Clec14a Flt4 Foxc2 Lgals8 Nfatc1 Pdpn Ppp3cb Prox1 Ptpn14 Sox18 Tie1
